protein phosphatase inhibitor activity
Candidozyma auris, Gene Ontology annotations

Binds to and stops, prevents or reduces the activity of a protein phosphatase.

Identifier: GO:0004864
Synonyms: phosphoprotein phosphatase inhibitor activity
Parent terms: is a phosphatase inhibitor activity; is a protein phosphatase regulator activity
Child terms with annotated genes: protein serine/threonine phosphatase inhibitor activity (2)
Aspect: molecular function
Evidence codes: IEA electronic annotation

Genes annotated directly (3):
- CJI97_001218: enables, IEA
- B9J08_001386: enables, IEA
- B9J08_005018: enables, IEA

Further genes annotated to more specific terms (2):
B9J08_003066, B9J08_003611
